Structure: posterior lateral line neuromast
Species: Danio rerio
Database: Alliance of Genome Resources curated wild-type expression
Description: Neuromast that is part of the posterior lateral line. (Also see Anatomical Atlas entry for lateral line by T. Whitfield.)
Identifier: ZFA:0000940
Synonyms: neuromast posterior; neuromasts posterior
Parent terms: is a neuromast; part of posterior lateral line
Child terms with annotated genes: anterior-posterior polarized posterior lateral line neuromast (5)
Aspect: zebrafish anatomy

Genes expressed here (80):
- cyyr1 (cysteine and tyrosine rich 1): (Larval:Day 5, RNA in situ)
- socs3a (suppressor of cytokine signaling 3a): (Larval:Day 5, RNA in situ) PMID:22855815
- rltgr (RAMP-like triterpene glycoside receptor): (Larval:Days 7-13, immunohistochemistry) PMID:29044184; (Larval:Days 7-13, RNA in situ) PMID:29044184
- grhl2b (grainyhead like transcription factor 2b): (Hatching:Long-pec, RNA in situ) PMID:21610158
- il6st (interleukin 6 cytokine family signal transduce): (Larval:Protruding-mouth, RNA in situ) PMID:22107841
- cldnb (claudin b): (Hatching:Long-pec, RNA in situ) PMID:31156639
- emx2 (empty spiracles homeobox 2): (Larval:Day 4, immunohistochemistry) PMID:28266911
- klf17 (KLF transcription factor 17): (Hatching:Long-pec, RNA in situ) PMID:20974120; (Hatching:Long-pec, RNA in situ) PMID:31558744
- pabpc1b (poly A binding protein, cytoplasmic 1 b): (Larval:Day 5, RNA in situ)
- cgnb (cingulin b): (Hatching:Long-pec, RNA in situ) PMID:35600071
- ruvbl2 (RuvB-like AAA ATPase 2): (Larval:Day 4, RNA in situ) PMID:23858445
- s1pr2 (sphingosine-1-phosphate receptor 2): (Hatching:Long-pec, RNA in situ) PMID:24176858
- neurod1 (neuronal differentiation 1): (Pharyngula:High-pec, RNA in situ) PMID:16678150
- zfp36l1b (ZFP36 like 1 zinc finger CCCH-type b): (Larval:Day 5, RNA in situ)
- fndc7rs1 (fibronectin type III domain containing 7, related sequence 1): (Larval:Day 4, RNA in situ) PMID:24706895
- gon4lb (gon-4 like b): (Larval:Protruding-mouth, RNA in situ) PMID:32848183
- manf (mesencephalic astrocyte-derived neurotrophic factor): (Larval:Day 5, immunohistochemistry) PMID:22898306; (Larval:Protruding-mouth, RNA in situ) PMID:22898306
- dachb (dachshund b): (Larval:Protruding-mouth, RNA in situ) PMID:11850192; (Hatching:Pec-fin, RNA in situ) PMID:11850192; 2 more
- fat1a (FAT atypical cadherin 1a): (Larval:Day 4, RNA in situ) PMID:24706895
- slc12a5b (solute carrier family 12 member 5b): (Larval:Day 4, RNA in situ) PMID:23300475
- tspan1 (tetraspanin 1): (Larval:Day 4, RNA in situ) PMID:24706895
- stm (starmaker): (Larval:Protruding-mouth, RNA in situ) PMID:14551434
- ndrg2 (NDRG family member 2): (Larval:Protruding-mouth, RNA in situ) PMID:37373150; (Hatching:Long-pec, RNA in situ) PMID:37373150
- gmds (GDP-mannose 4,6-dehydratase): (Larval:Day 5, RNA in situ)
- fgfr1a (fibroblast growth factor receptor 1a): (Larval:Day 4, RNA in situ) PMID:24706895
- slc25a3b (solute carrier family 25 member 3b): (Larval:Day 5, RNA in situ)
- slc71a1-1 (solute carrier family 71 member 1-1): (Larval:Day 4, RNA in situ) PMID:36124551; (Hatching:Long-pec, RNA in situ) PMID:36124551
- sema3d (sema domain, immunoglobulin domain (Ig), short basic domain, secreted, (semaphorin) 3D): (Hatching:Long-pec, RNA in situ) PMID:27799363; (Hatching:Long-pec, immunohistochemistry) PMID:27799363
- eya1 (EYA transcriptional coactivator and phosphatase 1): (Hatching:Pec-fin, RNA in situ) PMID:31727854; (Larval:Day 5, RNA in situ) PMID:31727854; 4 more
- bap1 (BRCA1 associated deubiquitinase 1): (Larval:Protruding-mouth, RNA in situ) PMID:32848183; (Hatching:Long-pec, RNA in situ) PMID:32848183
- myo7aa (myosin VIIAa): (Hatching:Long-pec, RNA in situ) PMID:10958658; (Larval:Day 5, RNA in situ) PMID:10958658
- cd74a (CD74 molecule, major histocompatibility complex, class II invariant chain a): (Larval:Protruding-mouth, RNA in situ) PMID:22210003
- atp1b2b (ATPase Na+/K+ transporting subunit beta 2b): (Larval:Protruding-mouth, RNA in situ) PMID:18799547
- tmem184a (transmembrane protein 184a): (Larval:Day 5, RNA in situ)
- hdac3 (histone deacetylase 3): (Pharyngula:High-pec, RNA in situ) PMID:26395281
- spry1 (sprouty homolog 1, antagonist of FGF signaling (Drosophila)): (Larval:Day 5, RNA in situ) PMID:18729221
- cav1 (caveolin 1): (Larval:Protruding-mouth, RNA in situ) PMID:17148682; (Larval:Protruding-mouth, RNA in situ) PMID:17550965; 2 more
- lpar2b (lysophosphatidic acid receptor 2b): (Larval:Day 5, RNA in situ) PMID:29479307; (Larval:Protruding-mouth, RNA in situ) PMID:29479307; 1 more
- stat3 (signal transducer and activator of transcription 3 (acute-phase response factor)): (Larval:Day 5, RNA in situ)
- rnpc3 (RNA-binding region (RNP1, RRM) containing 3): (Larval:Day 4, RNA in situ) PMID:29872546
- scn1ba (sodium channel, voltage-gated, type I, beta a): (Hatching:Long-pec, immunohistochemistry) PMID:17623064; (Larval:Protruding-mouth, immunohistochemistry) PMID:17623064
- fgf10a (fibroblast growth factor 10a): (Hatching:Long-pec, RNA in situ) PMID:18583612
- lgr6 (leucine rich repeat containing G protein-coupled receptor 6): (Hatching:Long-pec, RNA in situ) PMID:21570488; (Larval:Protruding-mouth, RNA in situ) PMID:21570488
- scn1bb (sodium channel, voltage-gated, type I, beta b): (Larval:Day 5, immunohistochemistry) PMID:19020043
- khdrbs1a (KH RNA binding domain containing, signal transduction associated 1a): (Larval:Day 5, RNA in situ)
- tnfsf10l3 (tumor necrosis factor (ligand) superfamily, member 10 like 3): (Hatching:Long-pec, RNA in situ) PMID:16888647
- six1b (SIX homeobox 1b): (Hatching:Long-pec, RNA in situ) PMID:24634509; (Larval:Protruding-mouth, RNA in situ) PMID:24634509
- il6 (interleukin 6 (interferon, beta 2)): (Larval:Protruding-mouth, RNA in situ) PMID:22107841
- thoc1 (THO complex 1): (Hatching:Long-pec, RNA in situ) PMID:32848183; (Larval:Protruding-mouth, RNA in situ) PMID:32848183
- otofb (otoferlin b): (Hatching:Long-pec, RNA in situ) PMID:25582200; (Larval:Day 4, RNA in situ) PMID:25582200; 2 more
- dre-mir-182 (microRNA 182): (Hatching:Long-pec, RNA in situ) PMID:20203184
- gstp1.2 (glutathione S-transferase pi 1.2): (Larval:Day 4, RNA in situ) PMID:31727854
- tnfsf10 (TNF superfamily member 10): (Hatching:Long-pec, RNA in situ) PMID:16888647
- il6r (interleukin 6 receptor): (Larval:Protruding-mouth, RNA in situ) PMID:22107841
- s100t (S100 calcium binding protein T): (Larval:Day 5, RNA in situ); (Hatching:Long-pec, RNA in situ) PMID:31558744
- cd9a (CD9 molecule a): (Larval:Day 5, RNA in situ) PMID:34847198; (Hatching:Long-pec, RNA in situ) PMID:34847198
- prox1a (prospero homeobox 1a): (Hatching:Long-pec, immunohistochemistry) PMID:19948062; (Larval:Day 4, immunohistochemistry) PMID:19948062
- cacna1da (calcium voltage-gated channel subunit alpha1 Da): (Larval:Day 4, RT-PCR) PMID:21350006
- slc4a2b (solute carrier family 4 member 2b): (Larval:Protruding-mouth, RNA in situ) PMID:33044947
- robo3 (roundabout, axon guidance receptor, homolog 3 (Drosophila)): (Larval:Day 4, RNA in situ) PMID:24706895
- dnmt1 (DNA methyltransferase 1): (Larval:Protruding-mouth, RNA in situ) PMID:32848183; (Hatching:Long-pec, RNA in situ) PMID:32848183
- atp2b1a (ATPase plasma membrane Ca2+ transporting 1a): (Larval:Day 5, RNA in situ); (Hatching:Long-pec, RNA in situ) PMID:21084119; 1 more
- fat1b (FAT atypical cadherin 1b): (Larval:Day 4, RNA in situ) PMID:24706895
- rer1 (retention in endoplasmic reticulum sorting receptor 1): (Larval:Day 5, RNA in situ) PMID:23479743; (Larval:Protruding-mouth, RNA in situ) PMID:23479743
- def6a (DEF6 guanine nucleotide exchange factor a): (Larval:Protruding-mouth, RNA in situ) PMID:22039507
- tnfrsfa (tumor necrosis factor receptor superfamily, member a): (Hatching:Long-pec, RNA in situ) PMID:16888647
- pcsk5a (proprotein convertase subtilisin/kexin type 5a): (Hatching:Long-pec, RNA in situ) PMID:20882679; (Larval:Day 4, RNA in situ) PMID:20882679; 1 more
- hspa5 (heat shock protein family A (Hsp70) member 5): (Larval:Day 5, RNA in situ)
- ndrg3b (ndrg family member 3b): (Larval:Day 5, RNA in situ)
- cry3a (cryptochrome circadian regulator 3a): (Larval:Protruding-mouth, RNA in situ) PMID:32848183; (Hatching:Long-pec, RNA in situ) PMID:32848183
- cldn3c (claudin 3c): (Larval:Protruding-mouth, RNA in situ) PMID:34046408
- wnk1b (WNK lysine deficient protein kinase 1b): (Larval:Day 4, immunohistochemistry) PMID:23300475
- casr (calcium sensing receptor): (Larval:Protruding-mouth, RNA in situ) PMID:29899708
- thraa (thyroid hormone receptor alpha a): (Larval:Protruding-mouth, RNA in situ) PMID:26802880
- smpx (small muscle protein X-linked): (Larval:Day 4, RNA in situ) PMID:38570547; (Larval:Day 5, RNA in situ) PMID:38570547; 1 more
- cd9b (CD9 molecule b): (Larval:Day 5, RNA in situ) PMID:34847198; (Hatching:Long-pec, RNA in situ) PMID:34847198
- atoh1a (atonal bHLH transcription factor 1a): (Larval:Day 5, RNA in situ) PMID:31727854
- wu:fb63c04 (wu:fb63c04): (Larval:Day 5, RNA in situ)
- tgfb1a (transforming growth factor, beta 1a): (Hatching:Long-pec, RNA in situ) PMID:25603803
- prdx2 (peroxiredoxin 2): (Larval:Day 5, RNA in situ) PMID:31727854

Further genes annotated to more specific terms (5):
fzd7b, vangl2, wnt11, gpc4, scrib
